GO term: sulfide:quinone oxidoreductase activity
Species: Xenopus tropicalis
Database: Gene Ontology annotations
Description: Catalysis of the reaction: H2S (hydrogen sulfide) + a quinone = S0 (sulfane sulfur) + a hydroquinone.
Identifier: GO:0070224
Synonyms: sulfide-quinone reductase activity; sulphide:quinone oxidoreductase activity
Parent terms: is a oxidoreductase activity, acting on a sulfur group of donors, quinone or similar compound as acceptor
Aspect: molecular function
Evidence codes: IBA biological aspect of ancestor; IEA electronic annotation

Genes annotated directly (1):
- sqor (sulfide quinone oxidoreductase): enables, IEA; IBA
